Disease: Omenn syndrome
Species: Homo sapiens
Database: GenCC gene-disease validity submissions
Identifier: MONDO:0011338

Genes (9):
- RAG1 (recombination activating 1): definitive (autosomal recessive, Ambry Genetics); strong (autosomal recessive, Genomics England PanelApp); supportive (autosomal recessive, Orphanet); definitive (autosomal recessive, G2P) PMID:9630231
- IL7R (interleukin 7 receptor): supportive (autosomal recessive, Orphanet)
- ADA (adenosine deaminase): supportive (autosomal recessive, Orphanet)
- IL2RG (interleukin 2 receptor subunit gamma): supportive (autosomal recessive, Orphanet)
- PSMB10 (proteasome 20S subunit beta 10): supportive (autosomal recessive, Orphanet) PMID:38503300
- RAG2 (recombination activating 2): strong (autosomal recessive, Genomics England PanelApp); supportive (autosomal recessive, Orphanet); definitive (autosomal recessive, G2P) PMID:9630231
- CHD7 (chromodomain helicase DNA binding protein 7): supportive (autosomal recessive, Orphanet)
- NUDCD3 (NudC domain containing 3): supportive (autosomal recessive, Orphanet) PMID:38787962
- DCLRE1C (DNA cross-link repair 1C): limited (autosomal recessive, Ambry Genetics); supportive (autosomal recessive, Orphanet); definitive (autosomal recessive, G2P) PMID:15731174 PMID:26476407
